Disease: Influenza A virus infection
Species: Homo sapiens
Database: DisGeNET, all sources
UMLS: C0858004
Class: Disease or Syndrome

Score below 0.1, mostly text-mined (117):
- IFNA1 (interferon alpha 1)
- IFNA13 (interferon alpha 13)
- PLAAT4 (phospholipase A and acyltransferase 4)
- RIGI (RNA sensor RIG-I)
- ROBO3 (roundabout guidance receptor 3)
- IL32 (interleukin 32)
- IFITM3 (interferon induced transmembrane protein 3)
- CASP1 (caspase 1)
- MAPK14 (mitogen-activated protein kinase 14)
- IL6 (interleukin 6)
- MOV10 (Mov10 RNA helicase)
- MAPK1 (mitogen-activated protein kinase 1)
- PTPN11 (protein tyrosine phosphatase non-receptor type 11)
- IVNS1ABP (influenza virus NS1A binding protein)
- KDM1A (lysine demethylase 1A)
- TLR7 (toll like receptor 7)
- BPIFA1 (BPI fold containing family A member 1)
- ZMYND10 (zinc finger MYND-type containing 10)
- SH3GLB2 (SH3 domain containing GRB2 like, endophilin B2)
- MAVS (mitochondrial antiviral signaling protein)
- NLRP3 (NLR family pyrin domain containing 3)
- AKT1 (AKT serine/threonine kinase 1)
- BIRC3 (baculoviral IAP repeat containing 3)
- ATM (ATM serine/threonine kinase)
- BCL2L2 (BCL2 like 2)
- BSG (basigin (Ok blood group))
- CLK1 (CDC like kinase 1)
- KLF6 (KLF transcription factor 6)
- CRK (CRK proto-oncogene, adaptor protein)
- CSF2 (colony stimulating factor 2)
- CD55 (CD55 molecule (Cromer blood group))
- DNMT3B (DNA methyltransferase 3 beta)
- S1PR1 (sphingosine-1-phosphate receptor 1)
- EGFR (epidermal growth factor receptor)
- CTTN (cortactin)
- EPHB2 (EPH receptor B2)
- FCN2 (ficolin 2)
- FGFR1 (fibroblast growth factor receptor 1)
- GALNT3 (polypeptide N-acetylgalactosaminyltransferase 3)
- CXCR3 (C-X-C motif chemokine receptor 3)
- IFNG (interferon gamma)
- IL1B (interleukin 1 beta)
- IL4 (interleukin 4)
- IL5 (interleukin 5)
- IL6R (interleukin 6 receptor)
- CXCL8 (C-X-C motif chemokine ligand 8)
- IL18 (interleukin 18)
- IRF1 (interferon regulatory factor 1)
- KLRC2 (killer cell lectin like receptor C2)
- LY75 (lymphocyte antigen 75)
- MIF (macrophage migration inhibitory factor)
- MMP13 (matrix metallopeptidase 13)
- MPO (myeloperoxidase)
- MT-CO2 (mitochondrially encoded cytochrome c oxidase II)
- MUC1 (mucin 1, cell surface associated)
- MX1 (MX dynamin like GTPase 1)
- NUCLEOLIN (nucleolin multifunctional protein)
- NT5E (5'-nucleotidase ecto)
- SERPINE1 (serpin family E member 1)
- PAK1 (p21 (RAC1) activated kinase 1)
- PF4 (platelet factor 4)
- PIK3CA (phosphatidylinositol-4,5-bisphosphate 3-kinase catalytic subunit alpha)
- PIK3CB (phosphatidylinositol-4,5-bisphosphate 3-kinase catalytic subunit beta)
- PIK3CD (phosphatidylinositol-4,5-bisphosphate 3-kinase catalytic subunit delta)
- PIK3CG (phosphatidylinositol-4,5-bisphosphate 3-kinase catalytic subunit gamma)
- MAP2K1 (mitogen-activated protein kinase kinase 1)
- TMPRSS15 (transmembrane serine protease 15)
- RAG2 (recombination activating 2)
- TLR3 (toll like receptor 3)
- TLR4 (toll like receptor 4)
- TP53 (tumor protein p53)
- SUMO1 (small ubiquitin like modifier 1)
- VASP (vasodilator stimulated phosphoprotein)
- VIM (vimentin)
- AIMP2 (aminoacyl tRNA synthetase complex interacting multifunctional protein 2)
- NR0B2 (nuclear receptor subfamily 0 group B member 2)
- BECN1 (beclin 1)
- MBD2 (methyl-CpG binding domain protein 2)
- F2RL3 (F2R like thrombin or trypsin receptor 3)
- SLC22A8 (solute carrier family 22 member 8)
- GRAP2 (GRB2 related adaptor protein 2)
- IKBKE (inhibitor of nuclear factor kappa B kinase subunit epsilon)
- HDAC4 (histone deacetylase 4)
- AHSA1 (activator of HSP90 ATPase activity 1)
- CCL27 (C-C motif chemokine ligand 27)
- IL24 (interleukin 24)
- RIPK3 (receptor interacting serine/threonine kinase 3)
- RNF19A (ring finger protein 19A, RBR E3 ubiquitin protein ligase)
- POLDIP2 (DNA polymerase delta interacting protein 2)
- AGO1 (argonaute RISC component 1)
- PSAT1 (phosphoserine aminotransferase 1)
- TBX21 (T-box transcription factor 21)
- ERVW-1 (endogenous retrovirus group W member 1, envelope)
- FOXP3 (forkhead box P3)
- IL17D (interleukin 17D)
- PBRM1 (polybromo 1)
- RNPC3 (RNA binding region (RNP1, RRM) containing 3)
- KMT5AP1 (KMT5A pseudogene 1)
- IFIH1 (interferon induced with helicase C domain 1)
- DHX58 (DExH-box helicase 58)
- SETD7 (SET domain containing 7, histone lysine methyltransferase)
- TRIM56 (tripartite motif containing 56)
- TRIM41 (tripartite motif containing 41)
- MIR155HG (MIR155 host gene)
- GBP5 (guanylate binding protein 5)
- TRIM69 (tripartite motif containing 69)
- MUC15 (mucin 15, cell surface associated)
- TICAM1 (TIR domain containing adaptor molecule 1)
- IFNL1 (interferon lambda 1)
- MIR132 (microRNA 132)
- MIR203A (microRNA 203a)
- MIR22 (microRNA 22)
- MIR24-1 (microRNA 24-1)
- MIR29C (microRNA 29c)
- MIR34A (microRNA 34a)
- MIR193B (microRNA 193b)
- LY75-CD302 (LY75-CD302 readthrough)
